EGR1 (early growth response 1)
Homo sapiens, ChEA3, ReMap ChIP-seq library

Content: genes near the strongest ChIP-seq peaks of the factor, merged over experiments

Putative targets (1447):
CIRBP, MIDN, CIRBP-AS1, ATP5F1D, CBARP, FAM174C, IER2, STX10, EFNA2, JUNB, MIR5684, PIM3, MIR6821, PPP1R14B, FBXL16, GABARAP, FKBP2, PHF23, PLCB3, PRDX2, METRN, WDR24, ELP5, GREP1, CTDNEP1,
PKMYT1, DVL2, JMJD8, MIR3188, NAB2, NEMP1, JUND, ZBTB7B, ANTKMT, CLDN9, STUB1, GPX4, POLR2E, CBX8, VEGFB, RNASEH2A, LINC01977, NACC1, ARID3A, TRMT1, HMGA1, TNFRSF12A, SSBP4, CLDN6, LENEP,
NRARP, MIR6835, MAZ, RHBDL1, PRRT2, MALAT1, MIR132, GPR137, MIR212, PER1, CCDC106, PAQR4, ZNF581, ZNF580, VAMP2, DBP, DNAJC4, THOC6, HCFC1R1, FAM89B, ZNRD2, ZNRD2-DT, PAGR1, KISS1R, KLF16,
HAGHL, OVCA2, CCDC78, EHBP1L1, HIC1, SLC33A2, PDGFA, LTBP3, ERF, SLC34A3, SCRT1, IQCN, MIR4530, CLDN7, SNORD118, RNF224, RHOT2, CXXC5-AS1, ZNF784, FLAD1, ZFP36, GPT, MIR324, CYSRT1, PLEKHG2,
TMEM107, PNPLA2, RECQL4, LRRC14, TUBB4B, CCDC9, SCYL1, HES3, VGF, SNORA52, PIDD1, RPLP2, MIR661, RNF208, CDC37, KREMEN2, CBX4, FIBP, CXXC5, MIR4653, EFEMP2, SMIM29, CTSW, CA11, CCDC85B,
R3HDM4, PDE4A, DLG4, CRACR2B, MVP, RPS2, SNHG9, SNORA78, TRPT1, TBL3, RNF151, EGR1, PIEZO1, GSK3A, PRR7-AS1, AP1S1, SNORA64, CIC, NUDT22, PRR7, NOXO1, GFER, SNORA10, MIR4258, SYNGR3,
ICMT-DT, ICMT, CD151, RGL2, ISYNA1, CKS1B, NDUFB10, APC2, ARHGAP45, SHC1, BBC3, MIR6088, RPL18, AGRN, MIR5188, UBC, ACADVL, SPHK2, SAMD11, SLC52A2, CIMIP2A, CATSPERQ, RPL3L, MIR6883, HSP90AB1,
NEAT1, CFL1, FBXL15, DPH1, PPP1R9B, SPATA2L, ZNF865, DGAT1, BORCS6, PSD, VPS9D1-AS1, REXO1, NPW, ZNF598, MIR4647, CISD3, NOXA1, EXD3, RN7SL219P, MDK, PPP1R16A, PUSL1, LRRC24, TOR4A, ACAP3,
MIR6834, GADD45B, SEPTIN1, WDR90, WDR46, FOXH1, KDM6B, PFDN6, SERTAD1, ZBTB7A, OAZ1, SLC25A22, GPR153, JSRP1, STPG3, RNA5SP440, U2AF2, HES1, SLC35B2, MIR6727, TAPBP, ANKRD13B, FOSB, MNT, MIR4726,
NHERF2, ZNF48, LINC00963, BAD, RPS15, CHRM4, SGCA, LRRC25, PANO1, MIR6873, MKNK2, FOSL1, FBXL6, FIZ1, STPG3-AS1, MIR4688, PSMD8, ERCC1, MAP3K11, MIR5787, NELFB, CRIP2, PCNX3, C8orf82, GIT1,
KCNK7, SLC2A4, MUS81, ACTG1, TBC1D17, PPM1N, GNAI2, BAIAP3, SACK1E, KIF22, PNKP, SACK1H, DBN1, ZNF524, AKT1S1, MIR4664, IQANK1, BAG6, MIR4736, APOM, MIR425, MIR3190, DOT1L, AP3D1, RARA-AS1,
NDUFAF3, GGN, MIR191, SPRED3, RTN2, KIFC2, MAP3K6, PYCR1, ZFTRAF1, NANOS3, SYTL1, MIR4648, ZNF276, CRIP1, SERTAD3, MIR142, SRCIN1, MLLT6, WDR6, MILIP, MAFG, VPS9D1, LTBP4, DALRD3, LYL1,
ID1, ZBTB22, VASP, CDT1, BSG, CUEDC2, TMEM88, MYADML2, POLR2L, MCRIP2, SLC16A3, PLEC, C6orf47-AS1, ISG15, METTL26, TSPAN4, ZFP36L1, ACTB, MIR3193, MIR126, PTOV1-AS2, NOC2L, HES4, RTN4RL1, FGFRL1,
TSPOAP1, ENTPD8, C6orf47, KLHL17, LINC01775, SAMD1, C19orf25, TEDC1, FSCN2, PGP, STMN3, RTEL1, KCNK4, MIR6787, AGPAT2, CYB5D1, BICDL2, MYL11, DNAJC22, PTPRCAP, LINC01962, CTDSP1, MIR6848, NOTUM, RPS6KB2-AS1,
C19orf67, MIR23A, ABCA2, SIRT7, MGAT4B, MIR4749, HSF4, MIR27A, BRICD5, TP73, MYO1C, MIR4734, SQSTM1, MIR24-2, WRAP73, NOL3, LINC02908, TBC1D10B, RTEL1-TNFRSF6B, EFNA3, INTS11, CPTP, UBE2I, UCKL1, NFKBIE,
FUT7, MIR4690, RN7SL215P, TNFRSF18, CORO1B, GNB2, SIPA1, CHD4, B3GALT4, NR1D1, MIR1181, TMC6, SLC17A7, INO80B, INO80B-WBP1, RPS6KB2, FSCN1, CIAO3, MRPL24, TRIM7, TRADD, MIR26B, ZNF771, C19orf73, SEMA3B-AS1,
PPFIA3, PTOV1-AS1, ZBTB42, SEMA3B, TMC8, FBXL8, NDOR1, TMEM203, MIR146B, REEP6, PCSK4, CCDC57, HEXIM1, RNF223, SOX12, CEND1, WBP1, HRAS, ZNF512B, LRRC56, SAMD14, ESRRA, NAT16, CATSPERZ, TAS1R3,
ABHD17A, PTOV1, RNU6-236P, NFKB2, BTBD2, TBC1D10C, NEK8, MSRB1, TLCD1, WFIKKN1, GIGYF1, NPDC1, TNFRSF4, PPP1R13L, MIR6782, HCN2, POLR1G, INAFM1, PYGO2, SKIDA1, CSNK2B, PPP1CA, PRCC, AKT1, UCKL1-AS1,
TSPOAP1-AS1, PCYT2, ISG20L2, TPRN, ICAM5, ALDH16A1, IL40, PLEKHN1, KLF13, METTL25B, RHOC, MDC1, PIH1D1, MLLT10, MIR6726, PTPN6, IGFLR1, UBTF, TONSL, RTKN, TUBB, SLC26A1, RNU7-1, LIN7B, CARNS1,
PSENEN, MED29, SNORD4B, LMNB2, U2AF1L4, C1QL4, TLE5, PAF1, SNORD42A, C12orf57, EMD, SNCB, EIF4E1B, MAPK15, GPANK1, MIR4321, MIR4750, MIR4281, ENTPD2, MOGS, AGAP3, SNORD4A, CABP4, MLST8, PPM1J,
E4F1, GPR152, BEST2, TMUB1, MAF1, YBX2, MAPK11, MRGBP, BHLHE40-AS1, SLC38A3, ICAM4, PTMA, CYC1, H2BC7, H2AC7, RNU6-1238P, AMH, MATCAP1, TMEM250, H4C5, IRF3, PEAK3, MIR3189, EIF5A, RHOF,
PTMS, AP4M1, BHLHE40, PRX, H2BC8, IMPDH2, PRMT1, FLNA, BCL2L12, ADAMTSL5, ZFPM1, REX1BD, H2AC8, TGFB1, H3C4, APRT, DNMT3A, MCM7, TRIM41, RPL8, DAXX, FASTK, SNORD42B, LINC01089, MIR4638,
OGFR, LIN37, HEXIM2, TMEM91, LFNG, MIR6850, PPP1R18, SETD1B, ASPSCR1, ATXN7L3, OGFR-AS1, HNRNPF, TONSL-AS1, NFKBID, IDUA, HCST, MIR1229, ABCA7, GPAA1, DGKQ, TSPAN17, MIR106B, RPL23A, RNU6-927P, MIR93,
TMEM134, MIR25, CNN2, SUPT4H1, MLF2, MIR6872, ZNF517, GPS2, ADCK5, BTBD19, ALG12, TBC1D24, EGFL7, MIR6893, LINC01816, NTN3, WDR97, TMEM151B, MIR6813, MIR4710, MIR4489, YIF1A, DCST2, DCST1, LINC02166,
MIR6847, VPS52, EFNA4, RPS18, RAB34, SHARPIN, PBX2, KCNC3, NRM, CRELD2, MIR7114, MIR1244-1, MIR6808, SYNGAP1, RGS19, ZNF34, NPB, TSLIG3C, RNH1, RPL10, TLE2, OPRL1, RARA, MIR1199, EXOSC4,
DYNLT4, MIR642A, RFNG, TMEM151A, CNIH2, MDC1-AS1, GASAL1, NR1H2, PERM1, CUTA, FCN3, COPS6, RNU6-2, CBX2, TMEM259, WDR18, GPS1, KMT2B, DAZAP1, CRK, MSL1, KCNH2, HNRNPL, DUS1L, GPSM3,
MIR181C, WNT1, IRF2BP1, TSR3, GNPTG, RNU6-9, CBX3, ICAM1, MIR181D, USF2, MED16, MIR4505, MISP3, SURF2, SURF1, HLA-DMA, HNRNPA2B1, SPACA4, DUSP2, RNU6-384P, SLC37A4, BRD2, ZNF414, AGER, RNU6-940P,
CEBPB, STK11, COXFA4L2, VESTAR, MIR1301, TNFRSF14, GUK1, VPS28, CEBPB-AS1, RN7SL395P, ZNF436-AS1, MIR6832, DCST1-AS1, NRSN2, GLI4, LINC02280, ZNF436, SDF4, RNU5E-6P, H3C6, SH3BGRL3, TRMT112, PRDX5, FAM131A, MCRIP1,
PCGF2, PPP1R27, DCXR, ADAM15, SAMD10, SIX5, B3GALT6, GIPR, MIR6768, CLCF1, TAFA3, NRSN2-AS1, LY6G5B, SNORD36C, TNFRSF14-AS1, NACC2, MRPL53, SNORD36A, CDC42BPG, CLIC3, TYROBP, SBNO2, SNORD36B, NOS3, WNT10B,
HES5, MIR612, LINC01629, LPAR5, INF2, IER3-AS1, SNORD24, SNORD3J, FLOT1, PAXX, MAPK12, CASKIN1, UBA52, MPDU1, MIR200CHG, RNF126, GNAT1, SRMS, CRTC2, FNDC11, RPL7A, MED22, EXOC3L1, DM1-AS, PTK6,
IER3, MINCR, B3GNT9, RPS16, MIR5088, LKAAEAR1, TSEN54, LTC4S, MIR6833, MIR200C, TOB2, MAP3K14-AS1, SUPT5H, LINC01841, MIR6737, CASKIN2, CD68, SYT5, PLXNB2, FGF22, BMI1, MHENCR, CLIP2, ST6GALNAC4, COL9A3,
H3C2, RNF5, GMEB2, TCEA2, DNAAF3, B9D2, TEDC2, PANK4, AGPAT1, MIR141, PRPF6, SOX18, TJP3, SNORA70, RAD23A, H4C4, H4C2, SERPINE1, PLK5, CRABP2, DNASE1L2, P4HB, GATD1, SHMT2, H2AC4,
MARCHF9, HOXB4, MIR10A, KCNIP2-AS1, CDK5, BCL9L, MIR6515, OGA, CDK4, HOXB5, PIP5K1C, NUDT14, CALR, BCL6B, PCBP1-AS1, UPK2, JAG2, MIR497HG, RAC3, CD63, RDH5, NEURL4, PRKACA, PIP5KL1, MAPKAPK3,
DIPK1B, SNORA67, PLEKHJ1, MIR497, AURKB, CISH, TMEM184A, KCNN1, RPS25, FSTL3, MIR195, PHF1, TET3, PDLIM7, ACTL6B, TNNI3, ZNF3, SHKBP1, TRAPPC4, HOXB6, HOXB3, PTGES2, PLK3, GRIN3B, E2F4,
HSPB6, PTGES2-DT, RAB1B, PROSER3, NTMT1, C20orf181, ALYREF, FAAP20, SLC39A13, SNORD10, MMP25, FUOM, SLC4A2, GFY, MIR4487, POLRMT, DENND4B, PSMB3, RN7SL688P, LSMEM2, SNAPC2, ITGA7, BLOC1S1, SF3A2, MIR647,
H4C9, PTH2, LSM4, PTCH1, GJC2, TSC2, UNKL, BACC1, ADGRE5, LAG3, ARRDC2, SOX15, SS18L1, PSMA7, DDIT4-AS1, ASTL, FLT3LG, PLCD3, ANAPC11, FBRS, RASGRP2, DMPK, RUFY3, CNPY4, UQCC4,
BCKDK, SNAI3, DMBX1, ZFP36L2, ARHGDIA, NTHL1, ANGPTL6, TAF6, GAMT, PBXIP1, TRIB3, RNU6-784P, HOXB8, SNORA48, NOL4L, DDIT4, ST6GALNAC6, LCNL1, PSD2-AS1, GADD45GIP1, ZGLP1, MIR6789, RN7SL402P, NFIC, GPRIN1,
QPCTL, DVL1, RNU6-520P, CCDC166, SNRPD2, KAZALD1, MIR5189, LINC01126, PPAN-P2RY11, PPAN, RARG, C11orf68, LINC02298, SLC11A1, RN7SL356P, KAT8, ACBD4, CREB3L4, CDCA3, USP5, DRAP1, VPS18, ALG3, CBFA2T3, ABHD16B,
MIR1914, EEF1AKMT4-ECE2, SH2B3, RASSF7, FARSA, LMNTD2, PROCA1, SLC39A4, SLC16A5, DPM2, CHMP2A, DLL4, CSRNP1, GDF15, SH3BP1, UBE2M, NOL4L-DT, ZMIZ1, ZMIZ1-AS1, MZF1-AS1, CTDSP2, FBXL18, LENG1, RNASEK-C17orf49, H2AC11,
SLC39A1, CPSF1, MIR3944, CENPX, SNORD105, EIF4A1, H4C1, LRRC45, ABHD15, HM13-AS1, EPHA2, PPP4C, H2BC11, ATP5ME, PPDPF, KXD1, PRR19, COMMD3-BMI1, RNASEK, TPI1, MIR6721, TGFBR3L, PRPSAP1, RN7SL353P, WDR81,
ALOX12-AS1, DGUOK-AS1, TNRC18, MIR22, ECHS1, TRAF4, HES7, CTXN1, SPRED2, MIR6807, MIR22HG, COMMD3, TRIM28, TIGD5, MYL5, CDK10, SCARNA12, USP3, SIN3A, ARF3, PTGDS, HAMP, CHD3, YY1, RN7SL525P,
H2BC12, H3C1, GZMM, FHOD1, ZNF526, TMC4, NAA38, NUMBL, SCO2, LINGO3, LINC01971, EEF1D, ITGB7, DMWD, DDA1, THBS3, DEDD2, SNORD105B, MTX1, H2AC12, ABHD8, GNB3, SYNGR2, PRR36, H2AX,
ACRBP, LINC02692, LRCH4, ARRDC1, TPD52L2, SNORA17A, MEF2D, MIR1224, JUP, MIR1227, HSPB1, SRRT, H1-3, PRR14, SNHG7, PSMG3-AS1, SNORA38, ZNHIT2, SH2D3C, MIR3143, FDX2, TM7SF2, MIR5004, RCOR2, ABHD14B,
ACY1, RNF215, ECSIT, TLCD2, DDN-AS1, NAA40, SNORD66, RAB40C, ESYT1, RNPEPL1, CYP27B1, ACAP1, LRRC8E, ZC3H10, CLDN15, PCOLCE, SFXN3, PDZD7, MTFP1, FBXO24, PTP4A3, RNU6-564P, SCNN1D, PAFAH1B3, CD2BP2,
C2CD2L, RNA5SP463, TP53I13, REEP2, GGA1, RNU6-866P, LLGL2, LSR, PCOLCE-AS1, P2RY11, NRL, PRAM1, CDK9, JADE2, NES, ING1, MIR3960, CARS2, FARSA-AS1, ATF4, PSMG3, FERMT3, FOXA3, UQCC3, RNA5SP468,
UTP3, DCAF11, STAC3, HCFC1-AS1, ZNF696, C10orf95-AS1, FAAP100, CNN1, ANKMY1, TUSC2, MBOAT7, TSEN34, ZBTB46, AGAP2, SNORA57, CSKMT, TMEM59L, DEAF1, TYMP, PYCR3, C11orf98, RPL29, ZNF213-AS1, MAST1, IQCC,
DDN, H2BC3, LBHD1, EEF1AKMT3, PRAP1, CATSPERG, CRLF1, HCFC1, CCDC92, NR4A3, PRRC2A, MGRN1, AIP, RFLNA, ELK1, FBXO31, NECAB3, MAP2K7, ZNF579, SLC25A25-AS1, LCN2, MRPL55, SYMPK, ZBTB45, TMEM187,
ZFP41, RPL41, LINC01273, MIR6849, TNNT1, H3C3, RPL22, MIR1234, ARRB2, LASP1, TCF3, DUSP28, UBALD1, HYAL2, SLC16A13, MIR4740, PPP1R35, RNF166, CTU2, ZNF664, TBX6, HSF1, SAPCD2, CCDC28B, SPHK1,
H1-1, KCNIP2, HOXB9, LSM14B, IGF2BP3, MIR210, POP7, BOP1, ZNF764, MIR21, P3H3, ALDOA, MOSPD3, EGFL8, P4HTM, SPEN, MIR210HG, RNF227, KDM5B, GATA2-AS1, NSMF, NPHS1, PPP1R37, DAND5, PAOX,
MIR4754, ZNF837, RPS5, ZG16, MIR6875, METTL1, BBLN, PHB2, C10orf95, GRINA, ATN1, BRAT1, RPL13A, UBXN1, ABHD14A-ACY1, IBA57-DT, IBA57, SNORA80C, ZNF213, SLC49A3, EMG1, PYGM, FITM1, MAP1LC3B, ZNF7,
PCAT6, ZNF395, RTBDN, SLC22A31, FASN, HOXC9, ADM5, LINC00336, MRPL4, FBXL19-AS1, FBXL19, HDAC10, SAP25, VKORC1, CCDC154, SLC9A5, TRIP6, CIMAP1B, HSPA1L, MIR4492, HSPA1A, MBLAC1, NOSIP, UFSP1, TTLL10-AS1,
TAF6L, CD164L2, HMG20B, TRIP10, RNU6-48P, NAPRT, HYOU1, GP1BB, GEMIN7-AS1, RASSF1-AS1, METTL23, DCDC2B, JMJD6, GANAB, EGR3, GPR108, PSME1, BAK1, MRPL49, MIR1915HG, LMNA, HOXC-AS2, FKBP8, C1orf35, NAPSA,
CD248, MEX3A, HOXB-AS2, LRRC23, NXPH4, PCBP4, MROH6, TRMT2A, VIL1, PRSS8, HSD17B8, FAU, HRC, TAGLN2, SPAG7, ASIC3, METRNL, BCR, MIR196A2, ANKRD13D, IER5, MIR219A1, PRR12, PRRG2, NR4A1,
DHX16, SNAI3-AS1, RING1, TTC31, MFSD12, MIR6791, VWA5B2, MVD, BCOR, PRICKLE3, INTS5, SKI, HNRNPR, ATP6V0C, IFRD2, NHSL3, SPATS2, HOXC6, LINC01786, NAA80, HYAL3, NHLRC4, PIGQ, MIR92B, BAHCC1,
ZCCHC3, MIR1915, ITGB2, CNOT3, HDGF, MIR939, JARID2, APLP1, TSPAN31, RNF225, JARID2-AS1, TFAP4, ANP32B, HOXB-AS4, TPRG1L, CCDC142, SCARNA21, SLC67A1-AS, RPL35, MIR6864, ARPC5L, KLF10, RHOV, ELMO3, RN7SL833P,
N4BP3, TROAP, GMIP, SNORD60, SCAF1, MFSD11, CAMK2N2, MIR6865, GATA2, RN7SL619P, RANBP1, RENBP, SNHG19, MIR636, PLPPR3, E2F1, HMBS, MIR99B, ELF1, WBP4, DNLZ, MIRLET7E, MMP9, UBE2J2, MSLN,
TRAF7, HOXC-AS1, PDE4C, BAX, SSNA1, PDCD1, GLI1, SPACDR, AZU1, SLC50A1, MIR3187, MIR125A, RXRB, RNU6-450P, ANAPC2, SPACA6, ZMYND19, SPACA6-AS1, SEMA4C, LINC01004, SMARCD2, SYP-AS1, IER5L, PTPN7, TMSB10,
SLC39A7, TFR2, MIR6881, SRSF2, SNORD32A, TMUB2, TRABD2A, SEMA6B, SCAMP4, EMC9, EFNA1, GFUS, JTB, LRRN4CL, ID2-AS1, FIS1, PRTN3, PHPT1, MAMDC4, HNRNPU, SIRAL2, ALOXE3
